Organism: Homo sapiens
Source: Human Phenotype Ontology gene annotations

Genes with this phenotype in their diseases (1):
- TAFAZZIN (tafazzin, phospholipid-lysophospholipid transacylase): Barth syndrome (OMIM:302060)

Phenotype: Recurrent infections in infancy and early childhood
Recurrent infections at an early age with improvement in later childhood.
Identifier: HP:0005437
Parent terms: is a Recurrent infections
